Organism: Homo sapiens
Source: ChEA3 tissue library, prostate
Content: genes co-expressed with the factor in samples of this tissue

Co-expressed genes (299):
ARHGAP21, BRWD3, MED13, DYRK1A, MORC3, NIPBL, RESF1, SLK, ITCH, SOS1, TRIP12, SYNJ2, EXOC6B, BACH1, SP1, RALGAPB, NRIP1, CAB39, GAREM1, ELF1, ANKRD50, OTUD4, ZSWIM6, ARFGEF2, IKZF2,
WAPL, RICTOR, SETX, DOCK9, TCP11L2, SESTD1, PIK3CA, STRN, PTPRK, C3orf52, RAB22A, AHR, TAB2, ARHGAP42, KDM7A, PAPOLG, ARAP2, FBXO34, ETV6, FRYL, KLF5, MACC1, HIVEP2, MED13L, SERTAD2,
SMAD3, MAP4K3, PARP14, ASXL2, LHFPL2, USP53, LYST, PHLDB2, MAST4, TPM4, SPAG9, TIAM1, RASAL2, CYLD, MED14, FGD6, ROCK2, CCSER2, LMO7, PIBF1, MIB1, APC, ITGA2, TEAD1, MYO1B,
TNFRSF21, KLF3, MYO5B, CEACAM1, HELZ, ZC3H12C, CEP350, ADGRF1, FNDC3B, ANO6, CTNND1, USP9X, ICE1, PARD3, RAPGEF2, USP34, ITGB8, RNF169, SPTBN1, VEZF1, MET, ARHGEF12, SOS2, DST, NHS,
N4BP1, VCPIP1, ATXN7, TLK2, DIS3, DOCK5, CLASP1, PHF3, BMP2K, SLMAP, BTBD7, CNOT4, KLF10, PTPN3, PSTPIP2, HIVEP1, RBM26, CDC50B, ERAP1, ALS2, TCF20, GAB1, B3GNT3, STAM2, DSP,
MAP3K4, SRGAP1, SDR42E1, ELK3, ANKRD36C, TRIO, NCOA6, CRYBG3, CLINT1, TTC9, CDKN2B, SLC12A6, RP11-385D13.1, SCAF4, MXD1, IL7, WWC2, SGPP2, ZNF407, CEACAM6, ZFC3H1, CLOCK, IQGAP1, RASA2, AIG1P1,
AFTPH, CDK17, CCDC6, FMNL2, CEP192, SETD2, MTUS1, RP11-530N7.2, RNMT, BACE2, ALDH1A3, TACSTD2, OFD1, NAV2, GPATCH8, SMCO2, SGMS2, RPL7P25, EPC2, PPP4R3B, BTBD3, BIRC6, APOL6, MLLT10, FAT1,
ARHGEF28, SNX9, COG5, ROBO1, PTBP3, ZNF292, PELI1, UTY, TET2, TIPARP, PTPN12, SEC24B, UGCG, LRRC1, NPAS2, INO80D, MGA, GPRC5A, PPL, MTRNR2L8, NTN4, NF1, GCNT7, AHNAK, GCNT3,
CLIP4, EXPH5, KTN1, ERCC6L2, DYRK2, BACH2, MAP3K1, MAP4K5, PPP4R4, PRKD3, C2CD2, ZBTB21, RPS3P2, TANC2, KPNA7, RP11-689E3.2, SLFN5, ANKLE2, AGFG1, RNF217, PPTC7, DIP2B, SOD2, AC068491.3, SLC20A2,
CRYBG1, SIK3, FNIP1, RP11-314N13.10, PITPNC1, MYOF, IL6ST, BIRC3, MID1, CREB5, SH3D19, ETS1, IFIT5, NOP56P3, PPP4R1L, IRAK2, EGFR, SAT1, RPS6KB1, NR3C1, RP11-624D20.1, TGIF1, FER, GRHL1, NET1,
SPIRE1, XRN1, VPS4B, FOXO1, RBM39, GPCPD1, TFCP2, USP6NL, CDK6, RP11-640B6.1, MALL, EPS8, TRAPPC10, OR2A3P, EFR3A, AMPD3, ZBTB34, WASL, ABLIM1, SH3RF2, CHD9, RPS6KA3, TMF1, PRRC2C, CYP4F11,
CEACAM5, TRAF6, JTBP1, FABP5P5, NCOA7, DENND4A, ERC1, RP3-389A20.5, ETS2, PDZD8, LIMA1, PLSCR1, B3GNT5, CD24, RNF213, RP11-1113L8.6, MAPK6P3, INPP4B, SWAP70, ARL14, AKR1C1, FHIP1A, IRF2, RP1-37M3.8

Transcription factor: NCOA3 (nuclear receptor coactivator 3)
